Disease: spinocerebellar ataxia with axonal neuropathy 2
Species: Danio rerio
Database: Alliance of Genome Resources disease annotations
Description: An autosomal recessive cerebellar ataxia that is characterized by the onset of ataxia between age three and thirty including axonal sensorimotor neuropathy, cerebellar atrophy and elevated alpha-fetoprotein that has material basis in homozygous or compound heterozygous mutation in the SETX gene on chromosome 9q34.13. Oculomotor apraxia is common, but not universal.
Identifier: DOID:0050755
Synonyms: AOA2; ataxia-ocular apraxia 2; ataxia-oculomotor apraxia 2; ataxia with oculomotor apraxia; ataxia with oculomotor apraxia type 2; autosomal recessive spinocerebellar ataxia 1
Parent terms: is a apraxia; is a Autosomal Recessive Spinocerebellar Ataxia with Axonal Neuropathy
Evidence codes: IEA electronic annotation

Associated genes (1):
- setx (senataxin): implicated via orthology, IEA based on SEN1 (Sce), SETX (Hsa)
